Organism: Homo sapiens
Source: ChEA3 tissue library, endocrine glands
Content: genes co-expressed with the factor in samples of this tissue

Co-expressed genes (300):
ERVW-1, FBXO15, UBE2CP1, ZNF471, YBX1P3, AC003989.4, B4GALNT2, ADAM32, VPS13C, BIRC6, NOPCHAP1, KIAA0825, CPLANE1, AC003989.3, RP11-124L9.2, HERC1, ADGB, CFLAR, FCRL5, BLTP1, DDHD1, UTRN, VPS13D, HLA-DPB2, BAZ2B,
PHB1P6, NBEAL1, ALMS1, AC124312.1, HTR1DP1, MKRN5P, DMXL1, SHPRH, USP34, RP11-317B17.4, TNRC6B, INTU, SETX, MYCBP2, ARID1B, LCLAT1, NDUFA3P2, MYO9A, AC006994.1, RPS26P21, AKAP13, MON2, PPP1R8P1, SYNE2, MACF1,
KMT2C, SNRPGP18, CCDC144A, ZBTB20, PCM1, RP11-220I1.4, SMAD2, ANKRD36, RP4-620E11.4, RP11-289A15.1, HERC2, RP11-98J23.1, CFAP69, RP11-320P11.1, COX5BP3, CHD6, CAPS2, SPTLC3, RPL17P17, FGF13, AKR1B15, CTD-2553L13.7, RP11-17E4.1, PHB1P2, NCOR1,
RALGAPA1, RP11-384A12.1, MDN1, FER, AC104058.1, RP13-36G14.3, RP11-277I20.2, SMG1P1, RALGAPA2, CCNL2P1, U51561.1, APOL4, ATP1B1P1, RP11-106E7.1, RABGAP1L, SZT2, FCF1P5, HECTD1, RP11-477L16.2, SLC2A3P2, RP11-95J11.1, RP11-8L18.3, AC008072.1, DDX10P1, RAB11FIP1P1,
AP000769.1, PATJ, RP11-680L20.1, STK33, RPL13P4, CTD-2339M3.1, SPG11, ALPK1, CCDC7, CTC-470E21.1, DENND4C, FAM228B, RUFY3, OMG, RP11-677M14.6, WDR7, ACOT11, RP11-749H20.3, ANKRD30BL, LRBA, ERCC6, OTUD4P1, RP11-848G14.5, CCDC169, PRSS48,
RANBP2, UNC80, RPL21P23, HINT2P1, CYP51A1P3, RPL12P20, GAPDHP39, MTR, CEP192, HECTD4, CYP46A1, ANKRD20A19P, N4BP2L2, ZNF91, FRK, SLC22A25, EFHC1, RP11-629O1.3, FAT4, RP11-342L8.2, N4BP2, HDAC1P2, RP11-731D1.1, CHD9, BMP2KL,
SMG1P3, RREB1, RP11-117N2.2, METTL21AP1, AC007312.3, NKTR, ATP9B, CHCHD4P5, ZNF772, RP5-1100E15.4, NDUFB4P6, NR3C2, KDM4C, ZNF480, CLN5, BRWD1, AC005042.2, DOP1A, KYNU, SMG1P5, THADA, AP000857.2, DOCK11, TRAPPC3L, RPAP2,
ZNF460, RP5-1041C10.3, RP11-491H9.3, RP1-3E10.2, AC007679.4, RP11-712B9.6, BPTF, NMNAT1P1, RP11-655B23.1, GOLGB1, MTND1P21, RP11-201O14.2, BNIP3P42, CAPN7, BCAS3, HMGN1P12, DUXB, ATP6V0E1P1, CLDN20, DNAH7, RP11-73M18.11, MRPL57P8, PREX2, CRYBG3, AC019070.1,
PPP6R3, POLR3DP1, RP5-979D14.1, ARAP2, MTRFR, AIG1P1, UVSSA, DOCK5, ZNF621, CCDC122, HIPK3, MYORG, INO80D, RP5-1115A15.2, RPL23AP40, AC069063.1, GOLGA2P5, KIAA1671, AC069213.4, RP11-174F8.1, NSD1, AL590762.10, PCDHGB9P, NFIB, DDX18P5,
NFIA, SETBP1, ANKRD36B, WDFY3, MED13L, NF1, RP11-73E6.2, RELCH, RP11-812D23.1, RP11-528A10.2, CUBN, DOCK1, ANKAR, GGNBP1, UBR3, RP11-1029M24.4, RP11-629O1.4, SASH1, RP5-1073F15.1, VPS13A, TIMM9P2, RP11-114N19.5, HINT1P2, ATXN1, AP002962.1,
PBRM1, FABP7P1, MTND2P11, PRELID1P3, RP11-293A21.2, RP11-532F6.2, CCDC125, CCT4P2, PIKFYVE, EFCAB6, RP11-767L7.2, ZSCAN30, RP1-179N16.3, RP11-95P9.1, SORL1, RPS20P31, RP4-809F4.1, DNAAF9, RP3-388M5.8, MAP3K1, DICER1, IFNK, ULK4, RP11-476C8.2, USP9X,
REL, CARINH, RPL17P3, RP11-403I13.10, RP11-1007J8.1, RP11-1264N5.1, ZNF37A, KIAA1328, CCSER1, FGD6, EIF5A2P1, UBE2CP3, RP11-115P21.1, UGGT2, POTEC, MDM4, IQCF3, KMT2A, SPATA6L, RP11-208G20.3, GUSBP9, AF196972.3, DYNAP, EVI5, PIGFP2

Transcription factor: TIGD1 (tigger transposable element derived 1)
